GO term: positive regulation of homotypic cell-cell adhesion
Species: Bos taurus
Database: Gene Ontology annotations
Description: Any process that activates or increases the frequency, rate, or extent of homotypic cell-cell adhesion.
Identifier: GO:0034112
Parent terms: is a positive regulation of cell-cell adhesion; is a regulation of homotypic cell-cell adhesion
Regulates: positively regulates homotypic cell-cell adhesion
Child terms with annotated genes: positive regulation of platelet aggregation (3)
Aspect: biological process
Evidence codes: IEA electronic annotation

Genes annotated directly: involved in, IEA (4):
- CCL5 (C-C motif chemokine ligand 5)
- PLAUR (plasminogen activator, urokinase receptor)
- PLPP3 (phospholipid phosphatase 3)
- TNFSF11 (TNF superfamily member 11)

Further genes annotated to more specific terms (3):
EMILIN2, F11R, MMRN1
